# Mitochondrial DNA Depletion Syndrome-3

Organism: Rattus norvegicus
Source: SMPDB, Enrichment Map gene sets
Note: members projected from human orthologs

Genes (34):
- Ada (adenosine deaminase)
- Adcy2 (adenylate cyclase 2)
- Adsl (adenylosuccinate lyase)
- Adss2 (adenylosuccinate synthase 2)
- Ampd1 (adenosine monophosphate deaminase 1)
- Aprt (adenine phosphoribosyl transferase)
- Atad1 (ATPase family, AAA domain containing 1)
- Atic (5-aminoimidazole-4-carboxamide ribonucleotide formyltransferase/IMP cyclohydrolase)
- Dguok (deoxyguanosine kinase)
- Entpd5 (ectonucleoside triphosphate diphosphohydrolase 5)
- Entpd8 (ectonucleoside triphosphate diphosphohydrolase 8)
- Gart (phosphoribosylglycinamide formyltransferase, phosphoribosylglycinamide synthetase, phosphoribosylaminoimidazole synthetase)
- Gda (guanine deaminase)
- Gmpr (guanosine monophosphate reductase)
- Gmps (guanosine monophosphate synthase)
- Gucy1a2 (guanylate cyclase 1 soluble subunit alpha 2)
- Gucy1b1 (guanylate cyclase 1 soluble subunit beta 1)
- Guk1 (guanylate kinase 1)
- Hprt1 (hypoxanthine phosphoribosyltransferase 1)
- Impdh1 (inosine monophosphate dehydrogenase 1)
- Itpa (inosine triphosphatase)
- Nme6 (NME/NM23 nucleoside diphosphate kinase 6)
- Nudt2 (nudix hydrolase 2)
- Nudt5 (nudix hydrolase 5)
- Paics (phosphoribosylaminoimidazole carboxylase and phosphoribosylaminoimidazolesuccinocarboxamide synthase)
- Pde10a (phosphodiesterase 10A)
- Pde4d (phosphodiesterase 4D)
- Pfas (phosphoribosylformylglycinamidine synthase)
- Pnp (purine nucleoside phosphorylase)
- Ppat (phosphoribosyl pyrophosphate amidotransferase)
- Prps1l1 (phosphoribosyl pyrophosphate synthetase 1-like 1)
- Rrm2 (ribonucleotide reductase regulatory subunit M2)
- Txn1 (thioredoxin 1)
- Xdh (xanthine dehydrogenase)

Identifier: SMP0000536
